meconium ileus
Mus musculus, Mouse Genome Informatics, Mammalian Phenotype annotations of single-gene genotypes

obstruction of the intestine due to abnormally thick meconium in the fetus and neonate

Identifier: MP:0014036
Parent terms: is a intestinal obstruction

Genes whose perturbation gives this phenotype (1):
- Cftr (CF transmembrane conductance regulator): Cftr<tm1Cam>/Cftr<tm1Cam> PMID:1355249; Cftr<tm1Hgu>/Cftr<tm1Hgu> PMID:7949729; Cftr<tm2Cam>/Cftr<tm2Cam> PMID:7545494; 1 more
